Gene set: MM1S
Species: Homo sapiens
Database: Harmonizome dataset CCLE Cell Line Gene CNV Profiles
Description: Human B lymphoblast multiple myeloma cell line. (BRENDA Tissue and Enzyme Source Ontology, BTO_0003933)
Set type: cell line
Association: gene-cell line associations by copy number variation of gene across cell lines
Measurement: copy number variation by microarray

High copy number (458):
ANO2, MTNR1A, F11-AS1, CACTIN, FZR1, CACTIN-AS1, TBXA2R, GIPC3, DOHH, TEKTIP1, MFSD12, HMG20B, PIP5K1C, TJP3, ZFR2, SMIM24, MATK, MRPL54, APBA3, RAX2, SH2D3A, GPR108, TRIP10, MIR637, DAPK3,
SNORD37, EEF2, NMRK2, ATCAY, GNA15, S1PR4, GNA11, TLE6, SGTA, THOP1, SLC39A3, DIRAS1, ZNF556, ZNF554, ZNF555, ZNF57, ZNF77, TLE5, TLE2, TINCR, SAFB2, GTF2F1, TUBB4A, TNFSF9, ACER1,
PSPN, ALKBH7, CLPP, SLC25A41, CD70, MIR3940, KHSRP, C3, TNFSF14, SAFB, ZBTB7A, PIAS4, NFIC, NCLN, SLC25A23, CELF5, NRTN, LINC01548, PAXBP1-AS1, EPCIP, CFAP298, EPCIP-AS1, MICOS13, RPL36, HSD11B1L,
LOC100128568, NDUFA11, CAPS, VMAC, RANBP3, TCP10L, DUS3L, PRR22, MAP2K2, LINC00160, LINC01426, ACSBG2, LINC00310, OLIG2, OLIG1, CRB3, SIRT6, CREB3L3, LONP1, DONSON, CLIC6, SYNJ1, PAXBP1, RFX2, PLEKHJ1,
SF3A2, MIR1227, AMH, MIR4321, OAZ1, JSRP1, PEAK3, FUT6, IL10RB-DT, IFNAR2, FUT3, VAV1, FUT5, EFNA2, MRAP, FAM174C, ZNRF4, PTPRS, LINC00159, MIS18A, SOD1, DSCAM-AS1, LINC00323, DSCAM-IT1, MIR4760,
IFNGR2, SCAF4, RUNX1-IT1, SMIM11, KCNE2, LSM7, PLAC4, MIR3197, BACE2, MX2, MX1, FAM3B, ADAMTSL5, PCSK4, REEP6, PLK5, C19orf25, MBD3, MEX3D, RCAN1, APC2, SLC5A3, CRYZL1, LINC00649, RIPK4,
GADD45B, MLLT1, MRPS6, ANKRD24, LMNB2, TIMM13, PEX11G, LOC100128573, SAXO5, GART, SON, LINC00111, LINC00479, LINC00112, DOT1L, CD209, LINGO3, CLEC4M, CLEC4G, CLEC4GP1, MUM1, IFNAR1, EVA1C, URB1, SNORA80A,
URB1-DT, ATP5PO, DNMT3L, ICOSLG, CIRBP-AS1, CIRBP, DAZAP1, GAMT, CFAP410, PFKL, AIRE, CBS, U2AF1, UQCR11, WDR4, TMEM50B, KCNE1, SPPL2B, MIR802, PRDM15, DNAJC28, CATSPERD, ZNF358, MCOLN1, FCER2,
PET100, PCP2, XAB2, CAMSAP3, ZBTB21, ZNF295-AS1, EBI3, DENND1C, TMPRSS9, PKNOX1, FLJ22184, LYPLA2P2, EVI5L, NDUFS7, TFF3, ABCG1, TSPEAR-AS2, KRTAP10-1, KRTAP10-2, KRTAP10-3, KRTAP10-5, KRTAP10-4, RPS15, PCP4, KRTAP10-7,
CTXN1, LRRC8E, SNAPC2, TIMM44, TGFBR3L, MAP2K7, CRYAA, NDUFV3, PDE9A, ITSN1, ARHGEF18, UMODL1-AS1, ABHD17A, BTBD2, TFF2, STXBP2, RETN, PNPLA6, MCEMP1, TRAPPC5, RRP1, CSTB, LOC284837, PDXK, TRPM2,
LRRC3-DT, LRRC3, LINC00319, SSR4P1, ATP5F1D, MIDN, DIP2A-IT1, KRTAP10-8, KRTAP12-1, KRTAP12-2, KRTAP12-3, KRTAP12-4, KRTAP10-9, KRTAP10-11, KRTAP10-12, IGSF5, PICSAR, LINC00163, KRTAP10-6, UBE2G2, SUMO3, DSCAM, PTTG1IP, TCF3, CCL25,
ELAVL1, CSNK1G2-AS1, C2CD2, ADAT3, SCAMP4, RSPH1, TFF1, TMPRSS3, UBASH3A, DYRK1A, CERS4, GNG7, PWP2, GATD3, CBR1, SETD4, CSNK1G2, FSD1, TMIGD2, SHD, LINC00313, YJU2, HCN2, POLRMT, RNF126,
FGF22, BSG, RRP1B, TICAM1, KLF16, MIR4747, B3GALT5, VPS26C, GPX4, DSCR9, CBARP, IZUMO4, SBNO2, AP3D1, RUNX1, UHRF1, TIAM1, DPP9-AS1, LINC01547, SLX9, ITGB2-AS1, ITGB2, DPP9, ARHGAP45, ATP8B3,
POLR2E, RIPPLY3, PIGP, FBN3, ADARB1, MIR7-3HG, MIR7-3, IL10RB, MPND, FEM1A, STAP2, GZMM, SLC37A1, CDC34, FLJ25758, STK11, LOC100288123, REXO1, MIR1909, ADGRE4P, C21orf58, PCNT, ARRDC5, TRAPPC10, PRSS57,
AGPAT3, FSTL3, PLIN3, YBEY, MOB3A, KDM4B, SH3BGR, LCA5L, SH3GL1, KCNJ6, ONECUT3, ADGRE1, KRTAP10-10, C2CD4C, CNN2, UGT2B15, LOC100129027, MISP, COL18A1-AS2, SIM2, SHC2, LOC642852, POFUT2, COL18A1-AS1, CHAF1B,
CBR3, PALM, TMEM259, GRIN3B, ETS2, MKNK2, MCM3AP-AS1, MCM3AP, LSS, GET1, BRWD1-AS1, WDR18, HLCS, ABCA7, UBXN6, MIR4746, CHAF1A, CBR3-AS1, FTCD, SPATC1L, ADAMTS10, INSR, MBD3L2, MBD3L3, MBD3L4,
MBD3L5, ZNF557, LINC00114, MORC3, COL6A1, CLDN14, MIR4745, PTBP1, MIR3187, PLPPR3, PLPP2, HMGN1, PRMT2, MARCHF2, B3GALT5-AS1, ACTL9, MIR4999, ANGPTL4, RAB11B-AS1, RPS28, HNRNPM, KANK3, HDGFL2, MYO1F, PSMG1,
PCBP3, ELANE, CFD, PRTN3, KCNJ15, AZU1, PLIN4, ARID3A, DSCR10, MIER2, TPGS1, DSCR4, RAB11B, OR2Z1, S100B, CIMAP1D, PRAM1, ZNF414, BRWD1, MADCAM1, KISS1R, DOP1B, COL6A2, DSCR8, LRG1,
MBD3L1, ZNF558, TTC3, NDUFA7, R3HDM4, PLIN5, LOC100133286, MED16

Low copy number (1163):
C1orf141, RALYL, SASH1, CACNA2D3-AS1, PHETA1, RPL6, NAA25, ERP29, TMEM116, TRAFD1, RGCC, MYL2, VHRT, MMAB, UBE3B, GIT2, HECTD4, SH2B3, ADAM1A, MAPKAPK5-AS1, ALDH2, OAS1, OAS2, LHX5, SDSL,
CFAP73, SLC8B1, SDS, DDX54, RITA1, DRC10, TPCN1, FAM222A, FAM222A-AS1, CPA6, PPP1CC, MIR4497, HVCN1, ANAPC7, TCTN1, RAD9B, ARPC3, TCHP, ATP2A2, GPN3, VPS29, FAM216A, MVK, IFT81, PPTC7,
C12orf76, ANKRD13A, DAP3, MSTO2P, MAPKAPK5, MIR1178, PRKAB1, PXN-AS1, RPLP0, BICDL1, COX6A1, TRIAP1, RAB35, GATC, SRSF9, PXN, PLA2G1B, SIRT4, MSI1, DYNLL1, NRAV, MIR4472-2, HRK, LINC00869, LOC100130238,
SNORA49, EP400P1, DDX51, GALNT9, NOC4L, HSPB8, OAS3, DTX1, RPH3A, PTPN11, GLTP, PLBD2, TRPV4, TBX3, CUX2, CCDC63, SFSWAP, MMP17, ZNF84, ZNF140, POP5, RNF10, LRCOL1, RAN, MIR4498,
MAP1LC3B2, LINC00173, PEBP1, RFC5, PUS1, EP400, SUDS3, P2RX2, FBXO21, NOS1, WSB2, ACAD10, TBX5, TBX5-AS1, BAZ2B, DNAAF11, ZNF10, MIR620, ZNF26, CAMKK2, HNF1A-AS1, HNF1A, MIR4700, UNC119B, MLEC,
ACADS, COQ5, MIR4471, POP1, PABPC1, ERICH5, SNX31, FBRSL1, LINC01257, SPRING1, STX2, VSIG10, RNFT2, ULK1, LINC00934, KRTAP4-7, BRAP, FBXW8, TCTN2, AZIN1, MIR548A3, ATP6V1C1, YWHAZ, RNF19A, ZNF706,
NACA4P, SLEAR, MIR5680, RRM2B, UBR5, KLF10, P2RX4, OASL, MTDH, CABP1, SPPL3, ENY2, EBAG9, TRHR, NUDCD1, RPL30, SNORA72, COX6C, RIDA, ANKRD46, FBXO43, POLR2K, TMEM233, CNTNAP5, CCDC60,
HNRNPCL2, MIR4661, SLC26A7, PIP4P2, OSR2, TMEM74, LAPTM4B, MIR181B2, MIR181A2, MIR181A2HG, RASAL1, SNRNP35, RILPL1, MIR3908, TMED2, DDX55, RILPL2, KMT5A, CDK2AP1, MTRFR, CHL1, ZNF605, ZNF268, KCNS2, ANAPC5,
PKHD1L1, TSPYL5, RBM12B-AS1, RBM12B, TMEM67, MTERF3, SPAG1, DCSTAMP, LRRC69, ABRA, MLXIP, GCN1, FZD10, FZD10-AS1, CIBAR1, NECAB1, OTUD6B, ZNF83, RMDN1, ATP6V0D2, C8orf88, PDP1, MIR378D2, ATP6V0A2, EIF2B1,
KCNV1, MIR4304, ARL6IP4, OGFOD2, PITPNM2, LOC100507091, MPHOSPH9, E2F5, RBIS, UNC5B, CA1, CA13, CA3, CA2, RUMY2, RIPK2, CALB1, H2BP1, FCGR1BP, MIR2053, PIWIL1, NIPAL2, LOC100500773, GEM, MIR3151,
CFAP418, BAALC-AS2, PLEKHF2, DCAF13, LRRCC1, MED13L, ODF1, PGAM5, MORN3, P2RX7, BCL7A, PSMD9, DCAF4L2, UQCRB, MIR875, MIR599, LRP12, CPNE3, PSKH2, DIABLO, B3GNT4, IL31, VPS33A, LINC02906, LOC100190940,
TMEM64, SYBU, EMC2, NR6A1, WWP1, DECR1, HIP1R, HCAR3, HCAR1, DENR, CCDC62, CLIP1-AS1, GTF2H3, CLIP1, SBNO1, ABCB9, VPS37B, MIR548AO, FLJ46284, NBN, OSGIN2, FSBP, BAALC-AS1, NDUFAF6, TP53INP1,
INTS8, SLC25A32, CCNE2, RGS22, C12orf43, SETD1B, LINC01089, HPD, ORAI1, RHOF, TMEM120B, MATN2, LRRC43, FAM30A, TRIQK, SRRM4, HCAR2, MIR5188, UBC, DHX37, ANKLE2, LINC00943, ANGPT1, RSRC2, ZCCHC8,
LINC00226, REXO1L1P, LINC01298, LRR1, RPS29, RPL36AL, MGAT2, DNAAF2, LINC01599, VCPKMT, NEMF, ARF6, KLHDC2, DPY19L4, LOC100288748, ESRP1, BAALC, CTHRC1, MIR3150B, MIR3150A, POLE2, KLHDC1, PXMP2, RNF34, CFAP251,
PTDSS1, SDC2, SNX16, CNGB3, AACS, CIBAR1-DT, KNTC1, GOLGA3, LINC00939, LOC100128554, NLRP3, CACNA2D3, CCDC92, LINC00944, CHMP4C, LINC01588, CDH17, DAB1, CPQ, CHFR, SLC15A4, TMX1, MIR548D1, MIR548AA1, L2HGDH,
LINC00640, LOC440117, IQCJ, RAD54B, RFLNA, FERMT2, EIF3E, ZNF664, LINC00534, MIR3612, DNAH10, FLJ31662, CNN3, ABCD3, SOS2, FZD6, KDM2B, ARHGAP29, POTEM, DPYS, RSPO2, MIR760, GCLM, GDF6, CIT,
DNTTIP2, DMAC2L, CDKL1, ABHD12B, PTGDR, PTGER2, GNPNAT1, TXNDC16, LOC100129046, CFL2, EAPP, FRMD6-AS1, F3, GNG5, RPF1, UOX, RWDD3, TLCD4, LOC729970, IGBP1P1, BMP4, MIR5580, KIR2DL1, SPTSSA, MMP16,
TESC, MAP4K5, RTRAF, PYGL, TRIM9, ZFPM2, FNBP1L, MBIP, NID2, ERO1A, SCARB1, PTCSC3, SLC7A13, PPP2R3C, PSMA6, INSM2, SSX2IP, SAMD13, DNASE2B, MCOLN3, PTBP2, PDHA2, NFKBIA, RUNX1T1, KIAA0586,
DACT1, TIMM9, TOMM20L, PSMA3, TTLL7, L3HYPDH, GPR135, DHRS7, CNIH1, CGRRF1, GMFB, CDKN3, SNX6, MIR548Y, STK3, SNORD21, RPL5, SNORA66, LINC00507, RPL10L, ATL1, NKX2-8, NKX2-1, SFTA3, DR1,
NUDT4B, LOC100131564, EMBP1, BRMS1L, GNG2, SH3GL2, MCOLN2, SLC44A3, TMED5, CCDC18, SEC23A, GEMIN2, SLC35A3, MIR137, MIR2682, SIX1, ARID4A, ACTR10, SNORD127, SIX6, DDHD1, MIR5698, CCDC175, JKAMP, C14orf39,
PNN, LINC00520, TBPL2, WDHD1, SOCS4, MAPK1IP1L, FAM177A1, DLGAP5, FBXO34, LGALS3, CCDC198, NAA30, AP5M1, TAOK3, DIPK1A, SAV1, PAX9, ARHGAP5-AS1, SLC25A21-AS1, NCOR2, PSMC6, STYX, PCNX4, FSCB, RALGAPA1,
PRORP, DPYD-AS1, VCAM1, CTBS, RNPC3, MTF2, PLPPR4, TRAPPC6B, ACOT6, PNMA1, SLC71A1, MIR137HG, DNAL1, ACOT4, SIX4, TRMT5, PSMA3-AS1, ZNF410, ENTPD5, FCF1, PROX2, PTGR2, AREL1, RPS6KL1, YLPM1,
DLST, CDC50B, FOS, MIA2, ADAM30, PGF, LINC01220, NEK9, TMED10, GPR33, ATXN2, ACTG1P4, JDP2, LOC100288846, MIR4709, NPC2, ISCA2, EVI5, H2BC18, AMY2B, KTN1, KTN1-AS1, RPL13AP3, NUMB, MIR4308,
G2E3, PPM1A, PSEN1, ZC2HC1C, EIF2B2, MLH3, ADAM20, ACYP1, PRKACB, ZNF697, RIOX1, NOTCH2, EXOC5, CLEC14A, SSTR1, MIR553, LINC02393, LRRC39, GPR88, LINC01349, TMEM260, HSD3B1, HAO2, NIN, OR11H2,
PRMT6, EXTL2, TRPS1, GPR137C, OTX2, BBOF1, ALDH6A1, LPAR3, LINC01555, DPH5, ADAM20P1, TRMT13, NBPF7P, REG4, PHGDH, LOC729987, MIR624, FRMD6-AS2, GPATCH2L, LOC100506071, MIR4503, SLC38A6, PLPPR5, MIR4505, ITPR2,
FKBP3, DTD2, STRN3, DBT, RTCA, DORIP1, ATG14, TMEM253, SAMD4A, GCH1, DCAF4, MED6, KLHL28, LOC145474, LINC00622, EGLN3, LINC00641, HENMT1, RBM19, MIR4707, RBM23, C14orf93, HAUS4, PRMT5, AJUBA,
BAZ1A, POLE, HSD3B2, DNAI3, WARS2, TBX15, ARMH4, ACOT2, MAP3K9, FRRS1, SGPP1, WDR89, OR5AU1, EEIG2, RBM25, IRF2BPL, CIPC, SLC7A7, SLC30A7, OR4K1, VRTN, SYNDIG1L, GPSM2, ABCD4, VSX2,
ERH, SLC39A9, MIR5586, PLEKHD1, EXD2, SRP54, S1PR1, ADAM21, SUSD6, LOC100289511, SRSF5, SLC10A1, CCDC177, MNAT1, TGFB3, COCH, SNX7, PALMD, LINC03033, COQ6, FBXO33, FAM161B, GNAT2, MIR197, PSMB5,
CDH24, CEBPE, PSMB11, SEL1L, SCFD1, MMP14, MRPL52, ZNF219, RNASE7, RNASE8, ARHGEF40, SLC39A2, TPPP2, NDRG2, AP4S1, HEATR5A, DNAJA1P5, RPGRIP1, TOX4, METTL3, RAB2B, PRPF39, SNORD8, HECTD1, SUPT16H,
SNORD9, ZFYVE1, OR10G3, SALL2, VTI1B, ARG2, RDH11, PIGH, PRPF38B, SLC7A8, OXA1L, SNORD56B, LINC00648, BCL2L2, PPP1R3E, HOMEZ, PABPN1, BCL2L2-PABPN1, MIR208A, MYH7, MIR208B, SLC22A17, IL25, CMTM5, EFS,
MYH6, OR4K14, NGDN, OR4M1, GPR61, CELSR2, PSRC1, SYPL2, SARS1, CYB561D1, ATXN7L2, MYBPHL, GNAI3, CDC14A, PSMA5, REM2, IQCJ-SCHIP1, SCARNA2, TMEM167B, TAF13, LINC01551, FOXG1, OR4K15, ARHGAP5, DAD1,
AMPD2, SPATA42, MIS18BP1, EIF2S1, PLEK2, FOXA1, PELI2, SLIRP, SLIRP-OT1, ERG28, ALKBH1, SPTLC2, SNW1, ADAM21P1, COX16, SYNJ2BP, OR4K2, HLA-DQA1, IFT43, FANCM, LRRC74A, VASH1, ACIN1, PIP4P1, APEX1,
KLHL33, OSGEP, OR4K17, RNASE10, PNP, OR11H4, OR4N5, SNORD126, TTC5, RPPH1, CCNB1IP1, OR11H6, RNASE12, OR11G2, RNASE1, RNASE6, EDDM3B, TEP1, METTL17, OR4K13, FNDC7, TTC9, TEX21P, EDDM3A, NOXRED1,
MIR1260A, NGB, PCNX1, LOC100129138, FLVCR2, RNASE2, HNRNPC, AMIGO1, SORT1, PRKD1, VAV3-AS1, CFAP276, ELAPOR1, PPP2R5E, FMN2, TOGARAM1, ZDHHC22, MIR4307, ATP6V1D, OR6S1, OR4K5, PAPLN, HIF1A-AS2, SYNJ2BP-COX16, SASS6,
OR4Q3, ESRRB, ANGEL1, RNASE9, RNASE11, DIO2, RDH12, CHURC1, GPX2, RAB15, MIR4706, FNTB, LOC100506321, CHURC1-FNTB, AKAP5, ZBTB25, ZBTB1, HSPA2, PPP1R36, GSTZ1, SPATA31A1, POMT2, TMED8, SAMD15, VIPAS39,
AHSA1, ZNF664-RFLNA, MTHFD1, AP1G2, ZFHX2, THTPA, JPH4, DHRS2, SERTAD4BP, LRP10, UBL4B, ALX3, ISM2, RNASE3, RHOJ, RTN1, FRMD6, MAX, ZFP36L1, TSHB, TSPAN2, DCAF5, AGL, BRI3BP, CSF1,
C14orf119, MAB21L3, MIR4708, FUT8-AS1, CHD8, OR10G2, BATF, OTX2-AS1, ABHD4, SLC6A17, ZFYVE26, AHCYL1, STRIP1, RBM15, OR4E2, GPHB5, PTPN21, PARP2, TAFA3, RHOC, MOV10, PPM1J, CAPZA1, AKR7A2P1, SLC16A1,
BMPR1B, COL11A1, LOC100129620, GALNT16, RNASE2CP, LOC643441, DHRS4-AS1, SLC8A3, ANG, RNASE4, VPS13B, ZFP1, ZNRF1, LDHD, MLKL, MIPOL1, LTBP2, OLFM3, DHRS4L1, RNASE13, ATP1A1, ATP1A1-AS1, NHLH2, SLC22A15, SPATA7,
CCDC196, STON2, STXBP3, SNORA79, PLEKHG3, GRHL2, SYT16, SNAPC1, KCNA2, KCNA3, LINC00645, PROK1, CYMP, LAMTOR5, ZC3H14, BCL2L15, PTPN22, AP4B1-AS1, NRAS, CSDE1, SIKE1, MIR4256, PSMD7, CTSG, GZMH,
GZMB, PHTF1, ESR2, CMA1, CBLN3, KIR2DL4, SPAG17, LINC00639, CTTNBP2NL, LINC01148, LOC100506172, GABARAPL2, RIPK3, SPTB, FLRT2, CNBD1, SLC35F4, CHST5, RFWD3, FA2H, LRFN5, GARIN2, TMEM229B, NRL, CPNE6,
NFATC4, OR4L1, MIR320B1, CD2, HCCAT5, CD58, VANGL1, CFAP418-AS1, KCNA10, NOVA1, GTF2A1, SYNE2, MIR4719, TTC8, SIPA1L1, MIR942, TTF2, TRIM45, HMGCS2, MAN1A2, BCAR3, LOC440600, TDP1, SLC16A4, DAAM1,
BCAS2, TRIM33, DCLRE1B, AP4B1, SYCP1, RSBN1, DENND2C, AMPD1, HISLA, WNT2B, ST7L, CDKN2C, KHNYN, SDR39U1, GDAP2, WDR3, MIR1910, CLMB, SMOC1, TERF2IP, KARS1, ADCY4, LTB4R, CIDEB, LTB4R2,
ADAT1, HIPK1, PALS1, GLG1, CARMIL3, NYNRIN, CASQ2, TSHR, CALM1, GSTM4, MON1B, VTCN1, CIMAP3, FITM1, DCAF11, EMC9, PSME2, PSME1, PCK2, KCNC4, PSMC1, NGF, GPR65, NOP9, GINS2,
MAGI3, EMC8, ABCA4, TMEM170A, CLCC1, WDR59, CTRB1, CTRB2, GLT1D1, LRIF1, CD53, CEPT1, DRAM2, HSD3BP4, PLEKHH1, CHI3L2, MTHFSD, FOXC2, FLJ30679, TMEM63C, RNF31, CHMP4A, NEDD8, NEDD8-MDP1, REC8,
TM9SF1, IPO4, GMPR2, TSSK4, MDP1, TINF2, IRF9, GPR68, NRDE2, TENT5C, NUDT7, OLFML3, SDR42E1, MAF, LOC146513, RABGGTA, TGM1, DHRS1, FOXF1, ALG14, DPF3, TMEM231, FOXN3-AS2, DENND2D, TC2N,
CATSPERB, OR4N2, DYNLRB2, PTGFRN, HIF1A, FOXL1, SYCE1L, NUBPL, WDR77, OVGP1, C1orf162, ATP5PB, RAP1A, LINC01160, INKA2-AS1, DDX20, EML5, LINC00642, CLEC3A, LINC00917, HSD17B2, LINC00312, CD101, VTA1, POTEG,
CFDP1, DGLUCY, SNORA11B, ADAT2, PEX3, FUCA2, HYMAI, SF3B5, ADAMTS18, PPP4R3A, CYBA, IL17C, MVD
